Gene list: cardiomyopathy
Species: Homo sapiens
Database: Harmonizome dataset GWASdb SNP-Phenotype Associations
Description: A group of diseases in which the dominant feature is the involvement of the CARDIAC MUSCLE itself. Cardiomyopathies are classified according to their predominant pathophysiological features (DILATED CARDIOMYOPATHY; HYPERTROPHIC CARDIOMYOPATHY; RESTRICTIVE CARDIOMYOPATHY) or their etiological/pathological factors (CARDIOMYOPATHY, ALCOHOLIC; ENDOCARDIAL FIBROELASTOSIS).. A disease of the heart muscle or myocardium proper. Cardiomyopathies may be classified as either primary or secondary, on the basis of etiology, or on the pathophysiology of the lesion: hypertrophic, dilated, or restrictive. (Experimental Factor Ontology, EFO_0000318)
Link: http://jjwanglab.org/gwasdb/gwasdb2/gwasdb2/go_trait/HP:0001638
Set type: phenotype
Association: gene-phenotype associations by manual GWAS curation
Measurement: genetic association by data aggregation from genome-wide association and other genetic association studies

Genes (172):
MYH6, AKAP13, KIAA1755, CD46, CCDC141, SYT10, FADS1, TNNT2, NTM, ATP6V1C2, NUGGC, NRG1, LOC100507053, BCL2, DLGAP1, HSPB7, CHRM2, NKX2-5, BAG3, LOC100507462, SIPA1L1, CEP85L, ZBTB17, FNDC3B, RFX4,
CPNE8, COL17A1, HCG22, TFPI, ESRRG, RUNX1, RBFOX1, FAM149B1, ADD2, PDE11A, DHX16, RAF1, FGF1, CPNE5, TMEM135, PADI3, RPS6KA1, SLC35F1, ACTN4, CNTN5, GIGYF1, KCNMA1, LNPK, CLCNKA, PHF11,
OSBP2, SERPINI1, DCP1A, SMAD3, TMEM132D, DAB2IP, FABP7, CA10, EFNA5, ARRB1, PRKG1, MAPK1, ZNF385D, ST8SIA2, DOCK4, ITPR2, MAGI1, CHD6, CMYA5, KIAA1549L, PIEZO2, CTNNA2, ELAVL2, TP73, WDR86,
LGALS4, CNPY3, LDAH, RASGRF1, ARHGEF3, NCEH1, TK1, PTK2, MAP2, MYH11, VWC2L, ANKRD33B, CDH4, MBD5, ZFPM2, CACNA1C, PARP12, VWA3B, GALNT17, EBF1, SLC38A8, CSMD1, RALYL, TENM4, HS3ST4,
P2RX7, MCPH1, LAMA1, KLHL21, MTPN, GABRR1, SEC31B, KLHL1, ALK, TCF21, TGFB2, TMEM87B, LINGO2, ITGA1, NCOA1, MAP3K5, CACNB2, PPP2R2B, ITGA9, SERPINB11, HSD17B12, CYFIP2, RAB40C, EML6, ACTA2,
SGCZ, ALG9, TCF7L1, NKAIN2, PIGQ, SSUH2, LAMB1, PPM1H, FAS, TMEM232, RNLS, ANTXR1, ZNF516, TNFRSF10D, CLMN, AGPAT5, CPQ, NCALD, TRIM67, OPCML, DLG2, GRM5, VAV3, ACYP2, TRPM5,
FAXC, PIP5K1B, SULT2A1, IDE, ATP1A2, SDHA, SPEG, ADORA3, SPEN-AS1, CRYAB, CENPO, TAFA2, SCN10A, NACA, PRPF3, NCKIPSD, IP6K2, MMS19, MSI1, PPP4C, NAE1, SLC25A20
